Organism: Caenorhabditis elegans
Source: WormBase anatomy annotations
Further genes annotated only to more specific terms: 357

Genes expressed here (1):
- cdc-25.4 (M-phase inducer phosphatase): WBPaper00050301

Structure: hook sensillum
sensory organ of male hook.
Identifier: WBbt:0006930
Parent terms: is a male-specific; is a sensillum
Child terms with annotated genes: HO neuron (357)
